Curated Gene Ontology annotations of one organism
Evidence codes: IDA direct assay

carbazole catabolic process (biological process, GO:0046232)
- carC (2-hydroxy-6-oxo-6-(2'-aminophenyl)hexa-2,4-dienoic acid hydrolase): involved in, IDA PMID:12651123
- carAc (Ferredoxin CarAc): involved in, IDA PMID:9244274
- carAa (Carbazole 1,9a-dioxygenase, terminal oxygenase component CarAa): involved in, IDA PMID:9244274
- carAd (Ferredoxin--NAD(P)(+) reductase CarAd): involved in, IDA PMID:9244274

2 iron, 2 sulfur cluster binding (molecular function, GO:0051537)
- carAc: enables, IDA PMID:17161368
- carAa: enables, IDA PMID:12450807
- carAd: enables, IDA PMID:12450807

FAD binding (molecular function, GO:0071949)
- carAd: enables, IDA PMID:12450807

NAD binding (molecular function, GO:0051287)
- carAd: enables, IDA PMID:12450807

NADP binding (molecular function, GO:0050661)
- carAd: enables, IDA PMID:12450807

carbazole 1,9a-dioxygenase [NAD(P)H] activity (molecular function, GO:0018564)
- carAa: enables, IDA PMID:12450807

ferredoxin hydrogenase activity (molecular function, GO:0008901)
- carAc: enables, IDA PMID:12450807

ferredoxin-NAD+ reductase activity (molecular function, GO:0008860)
- carAd: enables, IDA PMID:12450807

ferredoxin-NADP+ reductase activity (molecular function, GO:0004324)
- carAd: enables, IDA PMID:12450807

hydrolase activity, acting on carbon-carbon bonds, in ketonic substances (molecular function, GO:0016823)
- carC: enables, IDA PMID:12651123

Organism: Metapseudomonas resinovorans
